# abolished cell-substrate adhesion

Organism: Schizosaccharomyces pombe
Source: PomBase single-locus phenotype annotations

A cell adhesion phenotype observed in the vegetative growth phase of the life cycle in which cells fail to adhere to a substrate.

Genes whose perturbation gives this phenotype (9):
- adn2 (transcription factor): adn2delta (deletion, Other) PMID:19542312
- adn3 (transcription factor Adn3): adn3delta (deletion, Other) PMID:19542312
- cbf11 (DNA-binding transcription factor, CBF1/Su(H)/LAG-1 family Cbf11): cbf11+ (wild_type, Overexpression, cell growth assay) PMID:19101542
- cbf12 (DNA-binding transcription factor, CBF1/Su(H)/LAG-1 family Cbf12): cbf12delta (deletion, cell growth assay) PMID:19101542; cbf12delta (deletion, cell growth assay) PMID:38482739; cbf12(DBM) (amino_acid_mutation, Not assayed or wild type, cell growth assay) PMID:38482739
- gms1 (Golgi UDP-galactose transmembrane transporter Gms1): gms1delta (deletion, Other) PMID:22098069
- gsf2 (protein Gsf2): gsf2delta (deletion, Other) PMID:22098069
- ldb1 (LIM domain binding protein): ldb1delta (deletion, Other) PMID:19542312
- snf5 (SWI/SNF complex subunit Snf5): snf5delta (deletion, Other) PMID:19542312
- tlg2 (SNARE protein Tlg2): tlg2delta (deletion, Other) PMID:19542312

Identifier: FYPO:0000010
Synonyms: cell-substrate adhesion abolished; cell-substrate adhesion abolished during vegetative growth
Parent terms: is a abnormal cell adhesion during vegetative growth
